Relations of Homo sapiens GUCY2C in MSigDB transcription factor motif sets, through Pathway Commons

GUCY2C has its expression controlled by FOXA1; FOXJ2; HNF4A; IRF1.